HOXD12 (homeobox D12)
Homo sapiens, ChEA3 tissue library, osteoblast

Content: genes co-expressed with the factor in samples of this tissue

Co-expressed genes (299):
ACKR4, PSG9, CTD-2545G14.7, TBX3, LYPD3, AC018738.2, TBX5, OLFM4, RPL3P2, TERT, TBX4, SNX19P2, PCDH8, FOXF1, F10, RP11-461G12.2, GLRXP3, EIF4BP2, PSG10P, CHRM2, SALL1, ISL1, TCIM, ATP5F1EP2, SERPINH1P1,
HLA-H, RSPO4, RP11-78F17.3, CPXM2, TWIST2, STK24P1, MEIS1, COL7A1, CH17-478G19.2, RPL39P5, HOXC13, CTD-2410N18.5, SOCS1, ZNF536, CTA-351J1.1, HOXC11, RP11-169K16.8, FOXF2, PRKG2, SSTR1, LINC02572, PSG4, ACVRL1, OAF, SFRP1,
HNRNPA1P69, RP11-46D6.4, HOXD13, RPS15P5, TNFSF13B, PHF5AP1, RP11-134F2.7, SHOX, CNN2P1, GATA2, EEF1A1P10, MAGEC2, PSG11, PSG3, GOT2P3, DNAJA1P2, TBX2, UNC93B2, BATF2, SNRPEP2, DMRT2, MAB21L1, RP3-509I19.1, RPL36A-HNRNPH2, DKK1,
CLIC6, GPX1P2, HSP90AA6P, PSG7, SHC3, ADCY3, ANO4, FYB1, RP11-805F19.4, SIM1, RP11-831H9.11, ALDH1A1, ATP6V0CP3, RP1-4G17.5, CFAP126, AC002310.13, TRHDE, MASP1, RAB3D, SERINC2, S1PR3, CNNM1, SUCLA2P1, ISL2, RP11-815N9.2,
HPSE2, ZDHHC23, PGM5P4, CSF3, ECE1, PRLR, WNT2, GPR153, AKR1B1P7, EIF2S2P4, PLEKHA6, CIDEB, RAD51L3-RFFL, SYPL2, DAB1, SIRPAP1, EEF1A1P1, IRX1, SOD3, CCDC71L, LGALS9, FAM167A, TNFRSF11B, GLDN, APOD,
XXBAC-BPG246D15.9, PDZK1IP1, RPL26P3, EEF1A1P36, PITX1, CYP19A1, RP13-88F20.1, MRPS36P1, TNFAIP2, PGAM2, RPSAP53, CAMK2N1, PGM5, STRA6, CEBPB, NYNRIN, IL4I1, LLFOS-48D6.2, IRAK3, RP11-1035H13.3, CH17-385C13.2, EEF1A1P4, CDC20P1, SHOX2, FBLN2,
ZNF519P3, C3, MSMP, GJD3, RP11-655B23.1, IRX2-DT, RGL3, JAK3, CIMAP1B, OTULINL, GRTP1, ADM, EPHB6, MTCO1P2, HELZ2, TNFSF12, PCDH8P1, AC016739.2, MGAT1, NAMPTP1, RP11-564A8.4, CTD-2140B24.4, NACA3P, PSG6, ADAM33,
TDRD10, RIPOR3, CDC42EP4, GRIN2D, AC069368.3, CLEC11A, SLC39A8, AC114755.3, SECTM1, ARID3A, CP, CTD-2576F9.1, APBB1IP, RP11-44N12.4, EDNRB, TFAP2A, OSR2, RP11-158N24.1, SLC10A6, BRINP2, CPSF1, CLUHP1, CTD-2230M5.3, DEFB129, KRTAP13-6P,
MED15P4, NDUFA5P8, RP11-715L17.1, RPL7AP12, TIMM17BP1, TRIM51DP, GRK5, RP11-64K7.1, CLDN7, STAT5B, CD1D, ALDH3B1, ADH1B, CHKB-CPT1B, IRF2BPL, TRANK1, RARRES2, SNCAIP, PISD, SLC16A5, UNC93B5, RP11-170M17.2, TOR4A, PRIMA1, SAA2,
CRABP1, IL17RA, CYP24A1, CD79B, OR1A2, PSG8, RCC2P5, AL021546.6, RASL11A, AGTRAP, CLDN23, MTATP6P13, HCG4P11, RPL19P20, TNFSF14, SHROOM3, AC009065.1, CYP7B1, HLA-C, GPR150, FBLN5, ZC3H4, PRR5, ATXN7L2, ZNF703,
C1QTNF1, SOD2, TRIP6, PTK2B, RP11-983G14.3, CD248, SAA2-SAA4, GPRC5B, TMED10P2, NDN, TLE1, TTTY25P, NRBF2P1, ECEL1P2, RPSAP63, LDB1, MYLKP1, SCN1B, AC234582.2, OGFR, TYMP, LGMNP1, CBX7, FAM167B, KCNIP2,
BHLHE22, XPC, C1RL, FAM86GP, TNIP2, IRS2, TAPBP, EEF1GP1, PRSS59P, SLC26A6, LMTK3, TMA16P1, KRT38, FAM162B, UNC93B1, RPS8P10, SERPING1, C22orf15, CASP1, CTC-260F20.3, RASL12, TPT1P9, F7, CLU
